fructose metabolic process
Candida albicans SC5314, Gene Ontology annotations

The chemical reactions and pathways involving fructose, the ketohexose arabino-2-hexulose. Fructose exists in a open chain form or as a ring compound. D-fructose is the sweetest of the sugars and is found free in a large number of fruits and honey.

Identifier: GO:0006000
Synonyms: fructose metabolism
Parent terms: is a hexose metabolic process
Child terms with annotated genes: fructose biosynthetic process (1)
Aspect: biological process
Evidence codes: IEA electronic annotation

Genes annotated directly (3):
- CAALFM_C102320CA (bifunctional fructose-2,6-bisphosphate 2-phosphatase/6-phosphofructo-2-kinase): acts upstream of or within, IEA
- CAALFM_C111080WA (6-phosphofructo-2-kinase): acts upstream of or within, IEA
- PFK26 (Pfk26p): acts upstream of or within, IEA

Further genes annotated to more specific terms (1):
XYL2
